RNA Polymerase I Promoter Opening
Homo sapiens, Harmonizome dataset Reactome Pathways 2024

Link: https://reactome.org/PathwayBrowser/#/R-HSA-73728
Set type: pathway
Association: protein-pathway associations from curated pathways
Measurement: association by literature curation

Genes (31):
H2BC1, H2BC17, H2AC14, H2BC14, H2BC15, H2BC26, H2AZ2, MBD2, H3-3A, H2AJ, H4C1, H2BC5, H2AC20, H2BC9, H2AB1, H2BC4, H2AC4, H2BC11, H2BC3, H2AC6, H2BC12L, H2BC21, H3C15, H3C8, H2AC18,
H2BC13, UBTF, H2AX, H2BC12, MAPK3, H2AC7
